Organism: Homo sapiens
Source: Enrichr library GWAS Catalog 2025
Set type: genes mapped to variants associated with a trait
Resource: https://www.ebi.ac.uk/gwas

Genes (26):
ABO APOA1 APOA4 APOA5 APOC1 APOC3 APOE BUD13 CETP DOCK7 DYNC1LI2 GCKR HMGCR IFNE KIF16B LIPC LPL PCDH7 PTPN14 RYR2 SPC24 SUMF1 THOC5 TOMM40 TRIB1
USP1

Gene list: LIPID TRAITS
